Organism: Homo sapiens
Source: miEAA, GO Annotations mature

microRNAs (1):
hsa-miR-26b-5p

microRNA set: positive regulation of protein serine/threonine kinase activity (GO:0071902)
